# PMC3245506__F1

Organism: Homo sapiens
Source: Harmonizome dataset PFOCR Pathway Figure Associations 2024
Set type: pathway
Association: protein-pathway associations extracted from figures in published literature
Measurement: association by literature curation

Network of differentially expressed genes in HMGA1 transgenics at 2 months (nonparametric CAM approach) (Pathway Figure Optical Character Recognition, )

Genes (19):
MPO, DDX6, EBF1, ST8SIA1, CDC73, HMGA1, GZMA, RB1, NCR1, EOMES, BCL6, CTSG, CST7, MB, CD244, PRTN3, PRKCH, SERPINB1, ELANE

Study: PMC3245506
Link: https://pfocr.wikipathways.org/figures/PMC3245506__F1.html
